# adenosylhomocysteinase activity

Organism: Homo sapiens
Source: Gene Ontology annotations
Aspect: molecular function
Evidence codes: IBA biological aspect of ancestor; IDA direct assay; IEA electronic annotation; TAS traceable author statement

Catalysis of the reaction: S-adenosyl-L-homocysteine + H2O = adenosine + L-homocysteine.

Genes annotated directly (1):
- AHCY (adenosylhomocysteinase): enables, IDA PMID:10933798; TAS PMID:2596825; IEA; IBA

Shown not to apply (2):
- AHCYL1 (adenosylhomocysteinase like 1): enables, IBA
- AHCYL2 (adenosylhomocysteinase like 2): enables, IBA

Identifier: GO:0004013
Parent terms: is a hydrolase activity, acting on carbon-sulfur bonds
